# otic placode mesenchyme

Organism: Mus musculus
Source: Alliance of Genome Resources curated wild-type expression
Aspect: anatomical structure

Genes expressed here (1):
- Fgf8 (fibroblast growth factor 8): (TS12, RNA in situ) PMID:19619645

Identifier: EMAPA:16196
Parent terms: is a inner ear mesenchyme; part of otic placode
